ZNF783 (zinc finger protein 783)
Homo sapiens, ChEA3 tissue library, hematopoietic

Content: genes co-expressed with the factor in samples of this tissue

Co-expressed genes (300):
RP11-100N3.2, CTC-523E23.9, AC114737.3, RPL7P60, FDPSP2, FDPSP7, PWWP2A, SYNM, GKAP1, RP11-51C14.1, HLA-DMB, UBE2J1, EIF4HP1, ZCCHC2, AC087499.5, ABHD16A, ALG2, RAP1AP, SRP72P1, GOLGA8S, NPPC, RP4-725G10.4, POLR1D, COX4I1P1, RPL7P35,
RP11-665C16.8, PKN2, RP11-167N4.4, CRTC2, CH17-260O16.1, AC009245.3, ABHD17B, KDM1A, RP13-150K15.1, TRIM26, ZNF512, CAMKK1, GEN1, MICU2, POLDIP3, KB-1090H4.2, ZNF292, LGALS13, POGZ, GPS2, USP9Y, PLN, ACTL11P, GOLGA8EP, TFB1M,
MCM9, TRAF3IP2, RPS11, CNOT2, AL078584.1, KIF2B, PEX11G, DNAJC27, RPL21P24, GIMD1, TMEM39A, TEN1-CDK3, RP11-331F4.1, DTX2P1, FAM218A, SEC24D, UBE2NP1, GDF9, RP5-1053E7.3, GLCCI1, SSX7, SLC24A1, UPK1A, PARP14, RP11-108N13.1,
RP11-476B13.2, RHBDF1P1, DTX2, GANC, TAFAZZIN, DSC1, FAM3C, GOLGA8J, RPL7P8, RP11-471J7.1, NPAP1P3, MTA3, RPS11P1, SDR39U1, RP11-54O7.10, ZFC3H1, EME2, SORBS2, HNRNPH1, FAR2P3, RP11-568G11.4, RP11-9M16.3, CFAP410, RP11-697N18.2, RPS3AP29,
CTC-487M23.8, CLPS, DTX3L, COX4I1, FRG1CP, HNRNPH1P3, GRM4, C17orf75, RP11-399N22.3, BCAS4, RP5-874C20.8, PSG8, RIOK1, RP11-425D10.1, RP11-5N11.1, VPS13D, RASA4CP, PAK2, DBF4, AC002429.4, RP11-1099M24.8, RPL36AP40, TMPRSS11B, PRSS1, RPL21P108,
GAPDHP41, CFAP52, ZSCAN26, RP11-544A12.5, PLEKHF2, HOOK3, RP4-775C13.1, RBM26, HINT1P2, GCH1, PROX1, ARHGEF28, ERO1B, MIER2, TPT1P10, DECR1, GGPS1, PLSCR1, RAG1, FTLP8, ITIH5, HMGB1P17, TTC17, UBTFL8, RPS12P2,
BTBD10P1, AVL9, RP11-460G11.2, RBBP6, PDCD4, ADRB3, TRIM61, PSMA2P3, CTNNA2, ADRA1A, DRAXIN, DOCK10, NGLY1, HNRNPH1P2, ADAMTS16, FAM193A, ODCP, EMC8, CTD-2509G16.1, ODAD2, TSGA13, BTBD10, EVI5, RP11-467I20.3, NR2F6,
NUP188, AC007563.4, RAB21, P2RY11, LRRN2, TMOD3, GAPVD1, CTXND1, ZIK1P1, XXBAC-BCX105G6.12, PSENEN, SMARCAD1, AKR1B10P2, TMEM175, MORF4L2P1, GOLGA8M, AMY1C, BRIP1, GAPDHP45, SYCP2, MSANTD2, SPICE1, ARHGAP17, MREG, PLGLB2,
AC005539.2, VSTM4, RP11-1348G14.1, OLA1P2, RPL31P59, NPIPB4, CCDC62, PSMD4P1, KIF16B, RP11-574M7.2, RP11-72I2.1, ARHGEF4, DHX15, RP11-611O2.3, RPL21P107, CBLB, CES4A, TMCC1, ST8SIA3, IGDCC3, PLA2G2D, RP11-591L14.1, ATP5MGP4, PON1, CTD-2302E22.1,
MEFV, ACTR5, SPSB3, DNAJC1, CEP164P1, ZNF716, RP11-272L13.2, PHF11, EBF2, ZG16B, ECSIT, ZNF37BP, RPS12P27, VSX1, PRICKLE1, SLC67A1, KARS1P3, PLA2G4C, CAGE1, DCAF4, UBR2, RP5-1068B5.1, MPC1, BOLA2, CLMN,
PLXDC1, RP11-443I9.1, RPL21P6, SPRTN, ZNF641, CTC-543D15.1, SCG3, CYP2B7P, AF224669.3, RSBN1, NCR1, PHC3, RPL7P30, HNRNPA1P45, SULT2B1, UHRF2, FCF1P1, SARM1, RP11-347C12.1, KB-226F1.4, PSMA2, FNIP2, RPL7P12, CHIC2, CLDN16,
MAP3K2, SLC14A2, PKD1P6, PPM1D, FANCD2OS, EDEM1, DHX9, CT55, RP5-1173I20.1, EHHADH, KCNC2, HDIP1, EXOC5, RP11-95I19.1, RP11-484L7.1, R3HDM2, GOLGA6L1, EFCAB6, POP4, RPL23AP31, FIP1L1, ANKEF1, RP11-452G18.1, PRMT7, CEACAM21
